# L-seryl-tRNA(Sec) kinase activity

Organism: Rattus norvegicus
Source: Gene Ontology annotations
Aspect: molecular function
Evidence codes: IEA electronic annotation; ISO sequence orthology

Catalysis of the reaction: ATP + L-seryl-tRNA(Sec) = ADP + O-phospho-L-seryl-tRNA(Sec).

Genes annotated directly (1):
- Pstk (phosphoseryl-tRNA kinase): enables, IEA; ISO

Identifier: GO:0043915
Synonyms: O-phosphoseryl-tRNA(Sec) kinase activity
Parent terms: is a kinase activity; is a phosphotransferase activity, alcohol group as acceptor; is a catalytic activity, acting on a tRNA
